Organism: Homo sapiens
Source: DisGeNET, all sources
Class: Neoplastic Process

Score 0.3 or more (26):
- ACVR1 (activin A receptor type 1)
- AR (androgen receptor)
- BRAF (B-Raf proto-oncogene, serine/threonine kinase)
- ESR1 (estrogen receptor 1)
- ESR2 (estrogen receptor 2)
- FGFR1 (fibroblast growth factor receptor 1)
- HGF (hepatocyte growth factor)
- HIF1A (hypoxia inducible factor 1 subunit alpha)
- IDH2 (isocitrate dehydrogenase (NADP(+)) 2)
- KRAS (KRas proto-oncogene, GTPase)
- MET (MET proto-oncogene, receptor tyrosine kinase)
- MMP3 (matrix metallopeptidase 3)
- MMP9 (matrix metallopeptidase 9)
- NF1 (neurofibromin 1)
- NOTCH1 (notch receptor 1)
- NOTCH2 (notch receptor 2)
- NTRK2 (neurotrophic receptor tyrosine kinase 2)
- PTPN11 (protein tyrosine phosphatase non-receptor type 11)
- NCOA3 (nuclear receptor coactivator 3)
- LATS1 (large tumor suppressor kinase 1)
- NDRG1 (N-myc downstream regulated 1)
- DLL3 (delta like canonical Notch ligand 3)
- HEY1 (hes related family bHLH transcription factor with YRPW motif 1)
- HEY2 (hes related family bHLH transcription factor with YRPW motif 2)
- LATS2 (large tumor suppressor kinase 2)
- KIAA1549 (KIAA1549)

Score 0.1 to 0.3 (1):
- TP53 (tumor protein p53)

Score below 0.1, mostly text-mined (2):
- BCL2 (BCL2 apoptosis regulator)
- PTGS2 (prostaglandin-endoperoxide synthase 2)

Disease: Protoplasmic astrocytoma
UMLS: C0334580
